# GGCCUGC

Organism: Rattus norvegicus
Source: miEAA, miRBase Seed family mature

microRNAs (1):
rno-miR-6328
